Pseudarthrobacter chlorophenolicus A6: curated Gene Ontology annotations
Source: UniProt-GOA
Evidence codes: ISS sequence or structural similarity

glycerol metabolic process (biological process, GO:0006071)
- glpK (Glycerol kinase): involved in, ISS

glycerol kinase activity (molecular function, GO:0004370)
- glpK: enables, ISS

magnesium ion binding (molecular function, GO:0000287)
- Achl_0790 (D-galactonate dehydratase family member Achl_0790): enables, ISS
